Disease: mitochondrial DNA depletion syndrome 17
Species: Homo sapiens
Database: Rat Genome Database disease ontology annotations
Description: A mitochondrial DNA depletion syndrome characterized by childhood onset of encephalopathy, stroke-like episodes, lactic acidosis, hypocitrullinemia, and multiple mitochondrial oxidative phosphorylation deficiencies that has material basis in homozygous mutation in the MRM2 gene on chromosome 7p22.3. Phenotype is similar to MELAS syndrome.
Identifier: DOID:0070448
Synonyms: MRM2-related condition; MTDPS17
Parent terms: is a autosomal recessive disease; is a mitochondrial DNA depletion syndrome
Evidence codes: IAGP association of genotype and phenotype

Genes annotated directly (1):
- MRM2 (mitochondrial rRNA methyltransferase 2): IAGP from ClinVar; IAGP from OMIM; IAGP from ClinVar PMID:25741868; 1 more
